Organism: Homo sapiens
Source: Enrichr library Transcription Factor PPIs
Set type: proteins that physically interact with the named protein or belong to its complex

Genes (70):
DNAJA2, CHD7, ZEB1, HDAC1, TCF3, TWIST1, SALL3, UBC, RBBP7, SUPT16H, ALX4, MBD3, XPO1, SMARCD1, SMARCC2, POU5F1, NANOG, ARID1A, SIN3A, CTBP1, CHD4, PAX6, DOCK7, MTREX, SOX8,
SALL1, EYA1, RAD21, XPO4, MTA1, ZNF281, HDAC2, UBE2I, RBBP4, HDAC3, SMARCB1, ACTL6A, TBL1XR1, HOXA5, CUX1, MYEF2, SUMO1, NCOR1, RFX3, RAD23B, AKT1, ZNF24, CTBP2, TEAD1, NR5A1,
RUVBL1, NACC1, MECP2, NFIB, NCOR2, POU2F1, SMARCC1, SALL2, MTA2, SAE1, GATAD2B, ERG, GATAD2A, SMARCA5, UBA2, RUVBL2, TRRAP, TCF7L1, LIN28A, SOX5

Gene set: SOX2
